Organism: Homo sapiens
Source: DISEASES (Jensen lab), knowledge channel; confidence from 1 to 5

Genes annotated directly (1):
- HAL (histidine ammonia-lyase): confidence 5, MedlinePlus

Term: histidinemia
A histidine metabolism disease characterized by a deficiency of the enzyme histidase.
Identifier: DOID:0060168
Synonyms: deficiency in histidase; HAL deficiency; HIS DEFICIENCY; Histidase deficiency; histidine ammonia-lyase deficiency; histidinuria
Parent terms: is a histidine metabolism disease
